Organism: Homo sapiens
Source: Harmonizome dataset NURSA Protein Complexes
Set type: protein complex
Association: protein-protein complex associations by identification of protein in complex recovered using IP-MS
Measurement: protein complex by immuno-precipitation followed by mass spectrometry

Genes (352):
ABCF3, ACTB, ACTL6A, AGAP3, AHNAK, AHSA1, AMPD2, ANLN, ANXA11, ANXA7, AP3S1, APPL1, ARAF, ARCN1, ARF4, ARF5, ARF6, ARFGAP3, ARHGAP1, ARHGAP35, ARHGEF2, ARL1, ARNT, ATG3, ATXN10,
BABAM1, BANP, C4B, CACYBP, CAD, CAND1, CAPG, CCT2, CCT4, CCT5, CCT6A, CCT6B, CCT7, CCT8, CDC73, CDK2, CDK9, CEP170, CHD4, CHD8, CHTF18, CHTF8, CKAP5, CLASP1, CNOT1,
CNOT9, COASY, COLGALT1, COPS4, COPZ1, CRBN, CSE1L, CSTF1, CTNNA1, CTTN, CUL4B, CUTA, DAB2, DCAF7, DCD, DCTN1, DDB1, DDIT4, DDX17, DDX19A, DDX39A, DDX3X, DDX42, DDX46, DDX5,
DEPDC7, DIAPH1, DIAPH3, DIDO1, DMAP1, DNAJA2, DNM1L, DRG1, DSP, DYNC1H1, DYNC1LI1, DYNC1LI2, EEF1A1, EEF1D, EEF1G, EFHD2, EHBP1L1, EHMT1, EHMT2, EIF2S1, EIF3F, EIF4A1, EIF4A3, EIF4G1, ELOB,
EPRS1, ETF1, ETS2, EXOC4, FASN, FEN1, FHL3, FIS1, FLYWCH2, FUBP1, GABPA, GAPDH, GAPVD1, GATAD2A, GATAD2B, GCN1, GLRX3, GPI, GPN1, GTF2I, H2AC14, HCFC1, HDLBP, HLTF, HMBOX1,
HNRNPH2, HNRNPK, HRNR, HSF1, HSP90AA1, HSP90AB1, HSP90B1, HSPA1A, HSPA5, HSPA8, HSPB1, IMPDH2, IPO5, IPO8, IQGAP1, KANK2, KDM1A, KHSRP, KIF11, KIF23, KIF2C, KIFBP, KIFC1, KNSTRN, KPNA1,
KPNA2, KPNB1, LARS1, LDHA, LMNA, LOC399715, LRRC40, MAD1L1, MAD2L1, MAGED2, MAP2K1, MARK2, MATR3, ME1, MED1, MED22, MIER1, MLH1, MLKL, MOB1A, MTA2, MYH9, MYL12B, MYL6B, MZT2A,
NACA2, NACC1, NCAPD2, NCAPG, NCAPG2, NDEL1, NDRG1, NDRG3, NECAP1, NEDD1, NELFB, NELFCD, NIBAN2, NUBP2, NUCLEOLIN, NUMA1, NUP107, NUP214, OXSR1, PABPC4, PARP1, PCBP1, PCBP2, PDCD4, PDCD6IP,
PDIA6, PDS5A, PDXDC1, PFKP, PGD, PHGDH, PIGT, PIN4, POC1B, POLD1, POLD2, POU2F1, PPFIA1, PPP2R1B, PRDX6, PRKDC, PRRC2A, PSMA5, PSMB6, PSMC2, PSMC5, PSMD11, PSMD2, PSMD5, PSME3,
PTBP1, PTPN23, PUF60, PUM1, RAB1A, RACGAP1, RAD50, RANGAP1, RAVER1, RBBP4, RBBP5, RBM25, RCN1, REM1, RFC2, RFC3, RFC4, RFC5, RFX5, RNASEH2A, RNF213, RNH1, RPA1, RPA2, RPL31,
RPL8, RPLP0, RPLP2, RPS3, RPS6KA4, RPS6KB2, RPS7, RRN3, RUVBL2, SAMHD1, SAR1A, SCAF4, SEC16A, SEPTIN10, SEPTIN2, SEPTIN6, SEPTIN7, SEPTIN9, SETD1A, SF3B4, SHC1, SHCBP1, SLX9, SMARCA2, SMARCA4,
SMARCAD1, SMARCC1, SMARCE1, SMC2, SMC3, SMC4, SND1, SNRPB, SNX8, SPAG5, SPR, SRP9, STAT3, STAT5B, STK25, SUMO2, SYDE1, TAC1, TARDBP, TBC1D15, TBL1XR1, TCP1, TFIP11, TK1, TKT,
TLE3, TLN1, TNPO1, TNPO3, TPI1, TPM3, TPR, TRIM21, TRIM28, TRIP13, TSC2, TTK, TUBA1B, TUBA1C, TUBA4A, TUBB, TUBB4B, TUBB6, TUBG1, TUBGCP2, TUBGCP3, TUBGCP4, TUBGCP6, U2AF1, UBA1,
UBA5, UBAP2L, UBE2N, UBE2S, UBE2T, UBL4A, UBR5, UMPS, USO1, USP24, VIM, VPS53, WIZ, WNK1, WRNIP1, XPO1, XPO5, XRCC5, XRCC6, YBX1, YWHAB, YWHAE, YWHAG, YWHAQ, YWHAZ,
ZBTB21, ZNF598

Gene set: BL5670 (KANK2)
